P-P-bond-hydrolysis-driven transmembrane transporter activity (GO:0015405)
Caenorhabditis elegans, WormEnrichr library Coexpression Predicted GO Molecular Function 2018

Set type: genes predicted for the term from their co-expression with genes already linked to it

Genes (116):
kcc-2 frk-1 Y47G6A.5 spg-7 ketn-1 C38H2.2 oatr-1 prdh-1 alh-6 pgp-12 pgp-3 gcp-2.1 cpz-2 W02B12.12 H05L14.1 kin-5 ttbk-8.2 itr-1 abce-1 him-4 Y92H12A.2 ant-1.3 Y16B4A.2 ace-2 T06C10.3
haf-4 aco-2 spe-41 gon-2 tat-2 gba-1 B0303.11 kdin-1 klp-17 Y70G10A.3 sec-23 gon-1 fer-1 trak-1 F26A1.3 abt-2 wars-1 pck-3 pcp-1 alh-11 fard-1 gly-5 kin-24 glt-1 mct-3
C18B2.5 klp-4 K09B11.5 Y116A8C.24 spl-1 gldc-1 C27A7.5 AC3.5 T19D12.5 kcc-1 abt-4 fshr-1 cpna-1 T25B9.5 eppl-1 C14H10.3 dapk-1 T16G12.1 nte-2 tdo-2 K02F3.2 C04E12.4 haf-9 R07E3.1 unc-22
ipgm-1 pcp-4 mrp-1 Y32F6A.4 pcp-2 pept-1 dhcr-24 vha-6 got-1.2 eelo-2 nhl-1 Y54E2A.4 ctsa-2 bcat-1 inx-16 acdh-8 F59A6.4 nep-2 catp-4 nuo-5 pcp-3 ech-5 nhx-8 exc-15 csq-1
haf-7 gcst-1 ctsa-3.1 glna-1 T11F8.4 F56F10.1 hpo-29 R11E3.1 T05A7.6 men-1 uso-1 sma-10 dpyd-1 mca-3 Y69E1A.3 ears-1
